Organism: Danio rerio
Source: FishEnrichr library GO Biological Process GeneRIF Predicted zscore
Set type: genes predicted for the term from their co-expression with genes already linked to it

Genes (109):
- abcc6a (ATP binding cassette subfamily C member 6a)
- ackr3b (atypical chemokine receptor 3b)
- acvrl1 (activin A receptor like type 1)
- adgra2 (adhesion G protein-coupled receptor A2)
- adgrg6 (adhesion G protein-coupled receptor G6)
- ajuba (ajuba LIM protein)
- akt2 (AKT serine/threonine kinase 2)
- aldh1a2 (aldehyde dehydrogenase 1 family, member A2)
- and1 (actinodin1)
- and2 (actinodin2)
- aqp3a (aquaporin 3a)
- bmp2a (bone morphogenetic protein 2a)
- boc (BOC cell adhesion associated, oncogene regulated)
- cav1 (caveolin 1)
- cavin1b (caveolae associated protein 1b)
- ccdc80 (coiled-coil domain containing 80)
- cd2ap (CD2 associated protein)
- cdon (cell adhesion associated, oncogene regulated)
- cemip2 (cell migration inducing hyaluronidase 2)
- cfl1l (cofilin 1 (non-muscle), like)
- col10a1a (collagen, type X, alpha 1a)
- col12a1a (collagen, type XII, alpha 1a)
- col12a1b (collagen, type XII, alpha 1b)
- col18a1a (collagen type XVIII alpha 1 chain a)
- col1a1a (collagen, type I, alpha 1a)
- col1a1b (collagen, type I, alpha 1b)
- col1a2 (collagen, type I, alpha 2)
- col2a1b (collagen, type II, alpha 1b)
- crabp2a (cellular retinoic acid binding protein 2, a)
- creb3l2 (cAMP responsive element binding protein 3 like 2)
- crip2 (cysteine rich protein 2)
- csnk1da (casein kinase 1, delta a)
- ctsk (cathepsin K)
- cyp26b1 (cytochrome P450 family 26 subfamily B member 1)
- dlx3b (distal-less homeobox 3b)
- dlx5a (distal-less homeobox 5a)
- dpt (dermatopontin)
- dusp6 (dual specificity phosphatase 6)
- ednraa (endothelin receptor type Aa)
- ehd1b (EH domain containing 1b)
- enpp2 (ectonucleotide pyrophosphatase/phosphodiesterase 2)
- ephb4b (eph receptor B4b)
- fgfr2 (fibroblast growth factor receptor 2)
- fn1a (fibronectin 1a)
- fn1b (fibronectin 1b)
- foxc1a (forkhead box C1a)
- foxc1b (forkhead box C1b)
- fzd2 (frizzled class receptor 2)
- gas6 (growth arrest specific 6)
- gli2a (GLI family zinc finger 2a)
- gna12a (G protein subunit alpha 12a)
- hapln1a (hyaluronan and proteoglycan link protein 1a)
- igf2b (insulin like growth factor 2b)
- il6st (interleukin 6 cytokine family signal transduce)
- inppl1a (inositol polyphosphate phosphatase like 1a)
- irf6 (interferon regulatory factor 6)
- ism1 (isthmin 1)
- itga8 (integrin subunit alpha 8)
- itgb1a (integrin subunit beta 1a)
- jag1b (jagged canonical Notch ligand 1b)
- jdp2b (Jun dimerization protein 2b)
- jupa (junction plakoglobin a)
- kank3 (KN motif and ankyrin repeat domains 3)
- klf6a (KLF transcription factor 6a)
- krt8 (keratin 8)
- lamb1a (laminin subunit beta 1a)
- lmx1ba (LIM homeobox transcription factor 1, beta a)
- loxl3b (lysyl oxidase like 3b)
- ltbp3 (latent transforming growth factor beta binding protein 3)
- lum (lumican)
- mafba (MAF bZIP transcription factor Ba)
- mdka (midkine a)
- mmp11a (matrix metallopeptidase 11a)
- mmp11b (matrix metallopeptidase 11b)
- mmp14a (matrix metallopeptidase 14a (membrane-inserted))
- mmp14b (matrix metallopeptidase 14b (membrane-inserted))
- mmp15a (matrix metallopeptidase 15a)
- mmp2 (matrix metallopeptidase 2)
- net1 (neuroepithelial cell transforming 1)
- osr1 (odd-skipped related transcription factor 1)
- pard6gb (par-6 family cell polarity regulator gamma b)
- pax9 (paired box 9)
- pdgfra (platelet-derived growth factor receptor, alpha polypeptide)
- pdgfrb (platelet-derived growth factor receptor, beta polypeptide)
- pkz (protein kinase containing Z-DNA binding domains)
- plod1a (procollagen-lysine, 2-oxoglutarate 5-dioxygenase 1a)
- plxnb2a.1 (plexin b2a, tandem duplicate 1)
- prdm5 (PR domain containing 5)
- rnf213a (ring finger protein 213a)
- runx2b (RUNX family transcription factor 2b)
- sdc2 (syndecan 2)
- selenon (selenoprotein N)
- septin9a (septin 9a)
- serpine1 (serpin peptidase inhibitor, clade E (nexin, plasminogen activator inhibitor type 1), member 1)
- sfrp2 (secreted frizzled-related protein 2)
- smad1 (SMAD family member 1)
- sox9a (SRY-box transcription factor 9a)
- sp9 (sp9 transcription factor)
- sparc (secreted protein, acidic, cysteine-rich (osteonectin))
- spry4 (sprouty homolog 4 (Drosophila))
- tgfb3 (transforming growth factor, beta 3)
- thbs4b (thrombospondin 4b)
- tp53bp2a (tumor protein p53 binding protein, 2a)
- tp63 (tumor protein p63)
- twist3 (twist3)
- wls (Wnt ligand secretion mediator)
- wnt5a (wingless-type MMTV integration site family, member 5a)
- wnt5b (wingless-type MMTV integration site family, member 5b)
- yap1 (Yes1 associated transcriptional regulator)

Gene list: membrane protein intracellular domain proteolysis (GO:0031293)
